Organism: Homo sapiens
Source: Probes & Drugs

Targets (5):
- AMPC: biochemical pActivity 4.6
- APAF1 (apoptotic peptidase activating factor 1): biochemical pActivity 5.34
- FTL (ferritin light chain): biochemical pActivity 4.45
- GAA (alpha glucosidase): biochemical pActivity 4.55
- RORC (RAR related orphan receptor C): biochemical pActivity 4.9

Compound: PD231903
